Organism: Mus musculus
Source: Enrichr library Allen Brain Atlas
Set type: genes expressed above or below the brain average in a brain structure
Resource: http://www.brain-map.org/

Up-regulated or higher (301):
ZNF384 Lefty2 Patl2 Tmem87b Pggt1b Ano1 Ddah1 Htatsf1 Ctnnb1 Prokr2 Gpr19 Snx31 Ripk4 Fancl Stxbp6 Zmym6 LHFP Lhfpl3 Fzd5 Xkr9 Mtnr1b Wfikkn2 Morn4 Grin2d Aldob
Rad50 Atp11a Sh3d19 Tox3 Septin10 Akr7a5 Robo1 Pkib Papss2 Kiss1r Srgap1 Dtx3 Maob Zpld1 Lrtm2 Lef1 Pdp1 Grm1 F2r Elf1 Nek6 Cnmd Slitrk6 Tgfb2 Casp2
Ankrd52 Rest Mcub Sema3d Xylt2 Kcnh8 Gna13 Tbck Lrrc3b Aarsd1 Lars2 Adarb1 Vgll2 CXORF66 Kcnip4 Mettl8 Fah Ube2e3 Oprm1 Abhd12b Vav3 Amotl1 Cr1l Erp27 Scml4
Gsc2 Gbx1 Cdhr4 Npr1 Nkd1 Kitl Cbln4 Ntng1 Gng3 Clmn Pcdh18 Pou4f1 Klk14 Elfn1 Gpr153 Cbln2 Plekhg1 Tm4sf20 Gsto2 Prkch Axin2 Gabbr2 Ywhaq Fcgr2b Gli3
Lrrc55 Pcdha5 Zfp428 Cntn4 Npy2r Chst10 Mpi Tmem163 Glce Hjv Ankrd34c Rbpms2 Gpr4 LOC102288414 Nhlh2 Odad2 Nptx2 Ptpn3 Insl6 Stx3 RSPH3 Ramp3 Epha1 Oxsr1 Ero1b
Cspp1 Gbx2 Inpp5a Myo1h Ptpn14 Pip5k1b Tor1aip2 Tcf7l2 C1ORF189 Maoa Slc29a1 Ptpn4 Calb2 Atp13a5 Mrps28 Nrip3 Rasl11a Plcb4 Rora Rnf220 Or4c3 Cnn2 Crb1 Flrt1 Sgo2a
Agfg1 Sdc2 Mgat4c Tinagl1 Higd1c Krt71 Shisa9 Fam20a Zdhhc22 Rgs16 Zfp423 Chrnb3 Alpk1 Ctnnbip1 Slc28a1 Gabra4 Paqr8 Cxcl13 Tekt1 Brdt Tmem35a Lhfpl2 C9ORF117 Samd11 Elmo1
Spock3 Pmvk Plcxd2 Timp3 Rxrg Tox Lypd6 Arid5b Bpifb4 Zap70 Sgms2 Stx5a Jpt2 Hrh3 Ppm1n Grb14 Ly6g6c Irx2 Vav2 Oxr1 Prox1 Fhod3 Sntb1 Megf11 Ca9
Fzd7 Dipk1c Rcn1 Avpi1 Tac2 Trim14 Crtc3 Vangl1 Npr2 Spata18 Klrb1 Cd83 Castor2 TNFRSF10A Zbp1 Kcna4 Ppil6 Scgn Prnd Asf1a Kcnj12 Gask1a Tmem176b Ttc27 Creg1
Prkcq C9ORF142 Or10q1 Slc23a2 Stag2 Slc25a42 Col12a1 Prdx4 Pcgf5 Ilk Map3k6 Chst7 Dynlrb2 Mrpl33 Or2ag1 Susd2 Plekhb1 Inpp4b Sulf1 Col15a1 Tln2 Slc10a2 Slc13a5 Cit Gpr179
Mme Sdk2 Wif1 Teddm1a Wwp2 Nrn1 CCL3L3 Ppp1r11 Ubap2 Cnksr3 Tmem150a Pou5f2 Camk2d Kctd8 C4ORF50 Snx29 Btg4 Ehmt2 Mad2l2 Dpysl5 Patz1 Necab3 Ddhd1 Shisal1 Gss
Id3 Tecta Cenpi L1cam Scrn1 Nr0b1 Ring1 Lamc3 Fam181b Ptpdc1 Gpr151 Spen Lrp1b Acsl3 Chst2 Chrna3 Amigo2 Taf1 Grid2ip Arl3 Syt9 Tnc Ulbp1 Ankrd23 Hook1
Slc39a11

Down-regulated or lower (300):
Kcnv2, Fbxl18, Cndp2, Tmem120a, Cyth4, Slc45a3, Sh3bp1, GZMH, Kcna10, Jrk, Slc32a1, Gpatch3, Casp14, Sfrp1, P2rx3, Osbpl6, Cby3, Phactr1, Cmtm3, Atox1, Bcl7b, Htra1, Epx, Lsm4, Fstl1,
Kcne5, Cavin2, AMELY, Rrp36, Etv3, Tmem218, Lcmt1, Rnf185, Chd1, Lman1, Ints7, Lxn, Chpf, Agfg2, Txlna, CYP4F8, Mmp11, Jmjd8, Depdc1b, Fhl5, Prdm6, Met, Nipbl, Plaat3, Mypn,
Rfk, Mospd1, Mtmr9, Nxph4, Yipf7, Pfn4, Abca1, Sms, Hs3st3a1, Crispld2, Xpa, Fgf20, Tcaf2, C5ORF22, Gstm5, Adat1, Lsm2, Slc16a4, Tap2, Cdc42ep1, C1ORF177, Rnf40, Meis2, Cd302, Fam162a,
Jaml, Ccdc80, Niban1, Txnl4a, Pla2g10, Cdc20, Myom2, Entpd6, Cytl1, Sla, Smg5, Rps20, Gpt, Slc19a2, Etaa1, Qpct, Mapkap1, Qtman, Clip4, Pif1, Prss56, Slc34a2, Map3k1, C16ORF72, Aplf,
Snrnp27, Hemk2, Gad1, Zdhhc13, Tmem147, Ctsz, Duoxa1, Nudt21, Melk, Sbsn, Igsf9, Esrp2, Ttl, Bid, Zfp691, Igf2bp2, Fanca, Sost, Igf2bp3, Inhbc, Cckar, Shisal2b, Pdlim2, Rab7b, Phtf1,
Mapre1, Otud6b, Evc2, Stc1, Nlrp6, Trappc2l, Tmem143, Tssc4, Sertad1, Det1, Col6a1, Htr6, Btg3, Lipc, Slc38a7, Lgals2, Muc6, Adh7, Bik, Pcdhb14, Polr3a, Hao1, Kash5, Ifng, Rsf1,
Eif3b, Eif4enif1, Krt7, Trh, Zfat, Gpr87, Dnajb12, Cckbr, Tmem140, Slco4a1, Tmc2, Gad2, Sstr3, Phlda2, Foxd3, Khk, Olfml2b, Tmem14c, Rcan1, Plxnd1, Adra2a, Kat2b, Rpusd1, Or51d1, Mrps35,
Sirt3, Metrnl, Zmynd10, Lefty1, Acads, Iapp, Zcwpw2, Rab3d, Atp6v0a4, Pde11a, Ddah2, Wdr18, Twf1, Rab39a, Tfap2a, Pla2g4b, Slc28a2, Sema5b, Hddc2, Golga4, Thtpa, Pofut1, Eps15l1, Galnt11, Rarres1,
Or5a1, Dkkl1, Brix1, Nuak1, Nfu1, Hnf1b, Lmo2, Rbck1, Ap4b1, Tmem101, Msrb2, Dexi, Crtap, Golt1a, Slc16a8, Galk1, Atg10, C8a, Creb3l3, Tsc22d2, Ceacam1, Igsf3, Trim25, Galnt4, Dcaf17,
Mfsd6l, Syap1, Ezr, Erbb2, Sinhcaf, Tmprss11e, Slc16a14, Mpzl2, Ppm1j, Adcy3, Mtf1, Lactb, Zg16, Ptgir, P2ry12, C10ORF10, Rax, Phkg1, Sdf2l1, Cth, Gmfb, Cldn10, Naa10, Rhcg, Pacrgl,
ZNF184, Zbtb7c, Btn1a1, Serpine1, Cmbl, Bmper, Atp8b3, Cd4, Ctf1, Dhrs7c, Ugp2, Rps6ka6, Pan3, Nfyb, Kif2c, Vamp8, Ccdc42, Tmem125, Nqo2, Ctse, Poc5, Hfm1, Lenep, Gpn2, Sgcd,
Gin1, Mtr, Prelid3a, Fam76b, Rundc1, Nr1i3, Ercc3, Zfp202, Bub1, Hmox1, Slc26a8, Mcrip2, Mrps12, Tnfrsf12a, Dse, Lair1, Zc3hc1, Snrpb2, Dpf2, Cenpq, Pxk, Dlx5, Slc35b2, Abcc1, Ssbp2

Set: lateral subhabenular nucleus
